Relations of Homo sapiens BTBD3 in curated interaction databases, through Pathway Commons

BTBD3 interacts with BTBD6 (IntAct/BioGRID) [PMID 32296183]; CDC37 (IntAct/BioGRID) [PMID 32296183]; CLTA (BioGRID) [PMID 35271311]; CLTC (IntAct/BioGRID) [PMID 26496610]; CUL3 (IntAct/BioGRID) [PMID 32296183, 34878901]; ELAVL1 (BioGRID) [PMID 19322201]; GORASP2 (IntAct/BioGRID) [PMID 32296183]; GTSE1 (IntAct/BioGRID) [PMID 26496610]; MEOX2 (BioGRID) [PMID 32296183]; PLXNB3 (IntAct/BioGRID/HPRD) [PMID 12421765]; RNF4 (IntAct/BioGRID) [PMID 32296183]; SAR1A (BioGRID) [PMID 35844135]; SEC16A (IntAct/BioGRID) [PMID 26496610]; SUMO1 (IntAct/BioGRID) [PMID 32296183]; TEPSIN (IntAct/BioGRID) [PMID 32296183]; TRIM25 (BioGRID) [PMID 29117863]; UBE2I (BioGRID) [PMID 32296183].